Gene list: calorie
Species: Homo sapiens
Database: Harmonizome dataset GeneRIF Biological Term Annotations
Set type: biological term
Association: gene-biological term associations from literature-supported statements describing functions of genes
Measurement: association by literature curation

Genes (13):
- RBP4 (retinol binding protein 4)
- SIRT6 (sirtuin 6)
- FTO (FTO alpha-ketoglutarate dependent dioxygenase)
- IL10 (interleukin 10)
- BDNF (brain derived neurotrophic factor)
- UCP2 (uncoupling protein 2)
- SIRT3 (sirtuin 3)
- UCP3 (uncoupling protein 3)
- ADRB3 (adrenoceptor beta 3)
- GCG (glucagon)
- SIRT1 (sirtuin 1)
- SIRT2 (sirtuin 2)
- GHRL (ghrelin and obestatin prepropeptide)
